Organism: Homo sapiens
Source: Harmonizome dataset TargetScan Predicted Nonconserved microRNA Targets
Set type: microRNA
Association: target gene-microRNA associations predicted using nonconserved miRNA seed sequences
Measurement: association by computational motif search

Genes (410):
GJB7, ARHGEF2, FLG, NPL, CER1, RAB9A, ADCK2, IRAK1, NME9, DLD, NR2C1, SLC39A6, NDUFA5, TPM3, ADAT1, FAM216B, SPACA1, MAPDA, AHR, WNT2, RMND5A, ANAPC16, REL, RNF170, ACSM2A,
FIBP, FUT4, CARNS1, TRMT5, GPKOW, ALOX5, GGA2, CXCL13, AKAIN1, ANKRD42, BEND6, GYG2, CREM, SIX1, PKIA, CYYR1, MRAP, SEPTIN8, ADPRH, SLC6A15, AGXT2, ACSM2B, TMCC3, DHDDS, CYSLTR2,
GLT1D1, DNTT, RNASEL, GALP, CNTD1, CDC25C, APOL4, ERMAP, ZNF266, MESP2, CLDN8, ALDH3A2, CCL4, GARIN2, UPK3A, ZIK1, PSG8, BAK1, CCL4L2, CNGB1, NT5C2, CCL4L1, ZNF792, FHIP2B, INTS6,
STAU2, ATP6V0A1, GP2, RPL10, SLC12A3, ZNF680, KCNJ9, KLHL31, FAM169BP, MICU1, CREB3, ZNF43, PLCH1, ZNF100, SEPTIN6, GJA3, ASRGL1, TRIM5, SEC61A2, FKBP11, SRSF3, SNX32, FLJ44635, RSAD1, SLC6A19,
TRMT9B, PAPOLB, SELPLG, CCR5, ZNF322P1, APPL2, PCM1, C6orf132, KLF17, ZNF92, ITCH, WWOX, GOLGB1, MAPK1IP1L, GAPT, THEMIS2, TP73, SLC26A6, MSS51, ZNF254, ZNF396, SCARB2, ZEB1, MBLAC1, PFKM,
RSPO3, MFN2, AQP2, SEMA4B, SLC28A1, CERS1, ANKMY1, FAM178B, NPY2R, STARD7, NLRP1, DMC1, RTCA, AARS2, TINF2, SART3, AOPEP, SNX19, CHRM5, FBH1, CNRIP1, FPR3, NF2, TBC1D10C, BPIFB1,
HOXA7, TRIM59, ANKRD65, YWHAB, PATZ1, ANO1, TNIK, FOXL1, GPR160, PABIR3, PDZD2, SAA4, EXT2, ZC3H12D, AMBRA1, SAA2-SAA4, SETD6, SCUBE1, KHNYN, DOCK5, H6PD, CA13, FEM1A, JADE1, CENPBD1P,
CCR7, AP3M1, TMEM50A, SAPCD2, ECHDC1, STX18, NEK7, ZNF687, ALG13, DIP2A, IFT70B, HCAR2, DNHD1, EPPIN, HCAR3, PLIN3, USP53, IL22RA1, LYPD5, TRIM2, OXCT1, ZNF708, SLC2A10, KMO, BRCC3,
CDH26, IL24, ASTN2, MLYCD, GBP2, ACADSB, ZNF543, DGKB, GRAMD2A, ZSCAN12, CTU1, FZD7, SPATA31C1, SEM1, RIMKLA, POM121, RAP1GAP, PANK1, HOMER1, PER2, GPR39, ENAM, ZNF586, ZNF322, WEE2,
SLC10A6, RIN3, OR2C3, RS1, ZNF431, SPRYD7, PGGHG, POM121C, ELAC2, DCPH1, PREX1, DPYSL3, SFTPA2, VAX1, PLAAT3, ZMYM4, ZBED1, ZNF74, LRRC8A, ADCY2, S1PR5, ZNF430, HSPA12A, VSIG10, RAB3D,
OR51E2, RPTOR, ACE2, PKHD1, KDM4C, GADL1, SNRNP40, MRPL11, DEPP1, SLC30A10, BATF2, CHRNA10, ZNF672, MMP26, URB2, ZNF75D, ZNF493, CLN8, SDHC, ITGA1, VPS37C, LEPROT, DCLK2, PRR9, METAP2,
NAV1, ZKSCAN3, H2AZ2, GCSAM, MRPL15, FAAP100, TBX21, OLAH, TGM2, SLC35D3, CABYR, RBAK, AMELY, HDC, MKNK1, TRIAP1, MEGF9, ARRDC4, RPL22, TMEM248, SS18, NUDCD1, FCF1, SPATA31C2, FAM185A,
SCML2, EDN1, CCDC170, TBC1D30, PLA2G5, SIPA1, TMEM116, DEFB125, MUL1, NHERF4, MTMR6, FAM221B, PTPMT1, LIX1, MEIS3, UBOX5, ENO4, CNGA2, GJA1, PDCD1, SLC26A9, HSPB7, KCNK3, FCHO2, MARK4,
AIRIM, ARMC7, PRR23C, ITIH6, GJC2, PIP4K2C, CLIC4, HES2, DCLRE1A, INTS7, ETV3L, CNTNAP1, SELENON, CYP20A1, GANC, RAB37, ZNF506, RLIM, PROS1, ARHGEF9, MMD2, APBB2, FBXO10, C7, BUB3,
TMEM132E-DT, TRAF6, ANKH, MID1, ARHGEF18, ZNF273, ABLIM1, ASPN, ALG1, ZNF740, EPOR, ACTR2, B3GLCT, ZBED11, STX3, OGFOD2, MAPKAPK2, DPH2, VMA21, GEMIN2, FRMPD4, RNF168, SLC16A7, LRRC14, MFSD12,
TIPRL, MAX, CCDC190, OPRK1, NFAM1, ZNF714, MNS1, SNX33, MYRF, GPR26, PTGIR, SLC25A30, KCNIP4, ATAT1, SLFN5, IFIT5, VPS9D1, POLE, MAGEB2, NEGR1, PRSS12, AGPAT4, MRPL19, HINT3, EZH1,
GPR55, RETREG3, MAPRE3, GNAL, TUFT1, CFAP263, ZFAND1, SP6, SPTSSA, GALNT12

Set: hsa-miR-670
microRNA 670. microRNAs (miRNAs) are short (20-24 nt) non-coding RNAs that are involved in post-transcriptional regulation of gene expression in multicellular organisms by affecting both the stability and translation of mRNAs. miRNAs are transcribed by RNA polymerase II as part of capped and polyadenylated primary transcripts (pri-miRNAs) that can be either protein-coding or non-coding. The primary transcript is cleaved by the Drosha ribonuclease III enzyme to produce an approximately 70-nt stem-loop precursor miRNA (pre-miRNA), which is further cleaved by the cytoplasmic Dicer ribonuclease to generate the mature miRNA and antisense miRNA star (miRNA*) products. The mature miRNA is incorporated into a RNA-induced silencing complex (RISC), which recognizes target mRNAs through imperfect base pairing with the miRNA and most commonly results in translational inhibition or destabilization of the target mRNA. The RefSeq represents the predicted microRNA stem-loop. [provided by RefSeq, Sep 2009] (NCBI Entrez Gene Database, 100313777)
Link: http://www.targetscan.org/cgi-bin/targetscan/vert_70/targetscan.cgi?mirg=hsa-miR-670
